# horizontal cell

Organism: Danio rerio
Source: ZFIN single-gene phenotypes, by affected structure or process
Aspect: zebrafish anatomy

A neuron that laterally connects other neurons in the inner nuclear layer of the retina.

Genes whose perturbation gives this phenotype (12):
- panx1a (pannexin 1a): (decreased amount) panx1a<yku1/yku1> ZDB-PUB-200615-5
- irx7 (iroquois homeobox 7): (decreased amount) AB + MO3-irx7 ZDB-PUB-120430-19
- napbb (N-ethylmaleimide-sensitive factor attachment protein, beta b): (absent) napbb<rw76b/rw76b> ZDB-PUB-081001-18
- thrb (thyroid hormone receptor beta): (synapse increased amount) kj9Tg; mi2007Tg + MO2-thrb ZDB-PUB-140517-7
- tbx2b (T-box transcription factor 2b): (synapse amount) tbx2b<p25bbtl/p25bbtl>; kj9Tg; mi2007Tg ZDB-PUB-140517-7
- banp (BTG3 associated nuclear protein): (mislocalised) banp<rw337/rw337> ZDB-PUB-220810-2; (decreased amount) banp<rw337/rw337> ZDB-PUB-220810-2
- insm1a (INSM transcriptional repressor 1a): (immature) WT + MO3-insm1a ZDB-PUB-130709-31
- gja9a (gap junction protein alpha 9a): (connexin complex functionality) gja9a<hu1795/hu1795> ZDB-PUB-110811-5; (gap junction increased amount) gja9a<hu1795/hu1795> ZDB-PUB-110811-5; (gap junction decreased size) gja9a<hu1795/hu1795> ZDB-PUB-110811-5
- pomt1 (protein-O-mannosyltransferase 1): (dendrite structurally discontinuous) pomt1<sa14667/sa14667> (AB) ZDB-PUB-240126-13
- cdk1 (cyclin dependent kinase 1): (decreased amount) cdk1<tju1/tju1>; cu2Tg; jh1Tg ZDB-PUB-210410-2
- dctn1a (dynactin subunit 1a): (decreased amount) dctn1a<m632/m632> ZDB-PUB-010912-22
- opn1sw1 (opsin 1 (cone pigments), short-wave-sensitive 1): (synapse amount) kj9Tg; mi2007Tg + MO1-opn1sw1 ZDB-PUB-140517-7

Identifier: ZFA:0009315
Synonyms: horizontal cells
Parent terms: is a interneuron; part of retinal inner nuclear layer
